Organism: Danio rerio
Source: Gene Ontology annotations
Aspect: biological process
Further genes annotated only to more specific terms: 1051
Evidence codes: IBA biological aspect of ancestor; IEA electronic annotation

Genes annotated directly (1):
- mturn (maturin, neural progenitor differentiation regulator homolog (Xenopus)): involved in, IBA

Genes annotated directly: involved in, IEA (11):
- cblb (Cbl proto-oncogene B, E3 ubiquitin protein ligase)
- cblc (Cbl proto-oncogene C)
- gsg1l (gsg1 like)
- gsg1l2b (gsg1 like 2b)
- hip1 (huntingtin interacting protein 1)
- itsn1 (intersectin 1 (SH3 domain protein))
- lmo7a (LIM domain 7a)
- lmo7b (LIM domain 7b)
- neurl1aa (neuralized E3 ubiquitin protein ligase 1Aa)
- plk3 (polo-like kinase 3 (Drosophila))
- rptor (regulatory associated protein of MTOR, complex 1)

GO term: regulation of signaling
Any process that modulates the frequency, rate or extent of a signaling process.
Identifier: GO:0023051
Parent terms: is a regulation of biological process
Regulates: regulates signaling
Child terms with annotated genes: regulation of receptor recycling (4); regulation of signal transduction (923); positive regulation of signaling (335); negative regulation of signaling (344); regulation of hormone secretion (22); regulation of Wnt protein secretion (1); regulation of trans-synaptic signaling (114)
